Relations of Homo sapiens DNHD1 in curated interaction databases, through Pathway Commons

DNHD1 interacts with ACE (IntAct) [PMID 24502978]; ACOT7 (IntAct) [PMID 24502978]; ACSBG1 (IntAct) [PMID 24502978]; AHSA1 (IntAct) [PMID 24502978]; ATAD2 (IntAct) [PMID 24502978]; BIRC3 (BioGRID) [PMID 30948266]; BRCA1 (BioGRID) [PMID 22990118]; CD247 (IntAct) [PMID 24502978]; CETN2 (BioGRID) [PMID 33961781]; CFLAR (IntAct) [PMID 24502978]; DHX9 (IntAct) [PMID 24502978]; DNASE1L3 (IntAct) [PMID 24502978]; EEF1G (IntAct) [PMID 24502978]; EIF5A (IntAct) [PMID 24502978]; EWSR1 (IntAct) [PMID 24502978]; GAN (BioGRID) [PMID 26460568]; GCKR (BioGRID) [PMID 33961781]; H2AZ2 (IntAct) [PMID 24502978]; H4C1 (IntAct) [PMID 24502978]; H4C11 (IntAct) [PMID 24502978]; H4C12 (IntAct) [PMID 24502978]; H4C13 (IntAct) [PMID 24502978]; H4C14 (IntAct) [PMID 24502978]; H4C15 (IntAct) [PMID 24502978]; H4C16 (IntAct) [PMID 24502978].
DNHD1 interacts with H4C2 (IntAct) [PMID 24502978]; H4C3 (IntAct) [PMID 24502978]; H4C4 (IntAct) [PMID 24502978]; H4C5 (IntAct) [PMID 24502978]; H4C6 (IntAct) [PMID 24502978]; H4C8 (IntAct) [PMID 24502978]; H4C9 (IntAct) [PMID 24502978]; HNRNPA3 (IntAct) [PMID 24502978]; HNRNPCL2 (IntAct) [PMID 24502978]; HNRNPH1 (IntAct) [PMID 24502978]; HNRNPU (IntAct) [PMID 24502978]; HSPA5 (IntAct/BioGRID) [PMID 30021884]; IQANK1 (IntAct) [PMID 24502978]; LRPPRC (IntAct) [PMID 24502978]; MACROH2A1 (IntAct) [PMID 24502978]; NAP1L1 (IntAct) [PMID 24502978]; NLGN1 (IntAct) [PMID 24502978]; NOLC1 (IntAct) [PMID 24502978]; NPM1 (IntAct) [PMID 24502978]; NSUN5P2 (IntAct) [PMID 24502978]; NUDCD1 (IntAct/BioGRID) [PMID 25036637]; NUP205 (IntAct) [PMID 24502978]; NXF1 (BioGRID) [PMID 22658674]; PDIA6 (IntAct/BioGRID) [PMID 30021884]; PLK1 (BioGRID) [PMID 21507953].
DNHD1 interacts with PRKDC (IntAct) [PMID 24502978]; PWP2 (IntAct) [PMID 24502978]; RAB1A (IntAct) [PMID 24502978]; RALY (IntAct) [PMID 24502978]; RALYL (IntAct) [PMID 24502978]; RIC1 (IntAct) [PMID 24502978]; RPL30 (IntAct/BioGRID) [PMID 30021884]; RPS27A (IntAct) [PMID 24502978]; SF3B3 (IntAct) [PMID 24502978]; SHMT2 (BioGRID) [PMID 22658674]; SKOR1 (IntAct) [PMID 24502978]; SLC25A5 (IntAct) [PMID 24502978]; TMF1 (IntAct) [PMID 24502978]; USP7 (BioGRID) [PMID 36243803].